Set: regulation of glycogen metabolic process
Species: Homo sapiens
Database: Harmonizome dataset GO Biological Process Annotations 2023
Description: Any process that modulates the frequency, rate or extent of the chemical reactions and pathways involving glycogen. (Gene Ontology, GO_0070873)
Link: http://amigo.geneontology.org/amigo/term/GO_0070873
Set type: biological process
Association: gene-biological process associations from curated gene annotations
Measurement: association by literature curation

Genes (12):
GCGR, INPP5K, PPP1R3A, PPP1R3C, PPP1R3E, AKT1, PPP1R3D, PPP1R3G, RUBCNL, PPP1R3B, KHK, PPP1R3F
